# hsa-miR-7843-5p

Organism: Homo sapiens
Source: DIANA-TarBase v9

Targets supported by HITS-CLIP (500):
SRRT HMGCS1 ZBTB11 LBR TGFB2 LRRC8B ZNF292 DYNC1H1 BAZ2B TRAPPC3 CHL1 NKAIN2 PSMD3 NIPBL PRDX3 PPP2R1A AHCYL2 CRTAC1 LCP2 NUMBL CTCF SMARCA2 FBXO41 SKIC2 NR3C2
ASTN2 DOCK1 MAST3 ARHGAP21 THRA CDK5RAP3 PGM2 GRPR PTPRG AKT3 BAHD1 FBXO40 GABRB3 PLXNA4 PLPPR4 NCAM2 GLCE PDE12 PLEKHO2 TNRC6C PSME4 RGS7BP RBBP7 EFHC2 CTSA
APPBP2 JUND ENSG00000272921 WIPF2 RC3H1 NECAP1 DRD1 FAM234B RAD23A RNF123 MRPS12 POM121 PDIA3 SF3B2 LRP4 CSMD1 CYP4F3 STAMBP UBE3B DNAJC10 TMSB4X GABBR2 FARSB GLMN HYOU1
STXBP6 ELP5 TENM2 USF3 IPO7 ATP6V0B THUMPD2 UBE2R2 RBPJ ANK3 SLC25A5 ARPP19 TNS1 CDS2 MGA CSE1L CRKL RUFY1 TNPO2 MINDY2 MMS22L TNKS SMAD4 USP8 LEPROT
USP10 MTMR2 ARMCX5-GPRASP2 ENSG00000286001 DUSP1 SLC9A1 ZDHHC23 ADCY2 RPN2 PRKCD PARD3B PLEKHB1 FCHO2 POLDIP3 CDKN1A ABHD12 EIF2S1 NR5A2 SF3B3 CNOT6 MPPED1 PRKCE FGF13 CNKSR2 OSBPL8
DDHD2 SCN2A TOMM70 MMUT DST CLSTN3 ADAM23 OCRL GLRX FRYL NDUFA9 GCN1 RPL6 UGP2 CDIP1 THRB NDUFB4 ACACA CYBB MACIR LNX2 ENSG00000249240 UBE2I SLC35A5 PCOLCE2
SYPL1 VDAC2 MTURN CAMSAP1 SERAC1 PLEKHA5 TMCO1 JUN PCMT1 GIGYF2 SEMA6B LRRC4 CELF5 SYT16 OGDHL HIPK1 TSR3 TTC28 ROCK2 PPP2CB MED14 ST8SIA4 GNPDA1 USP33 GZF1
ENSG00000255639 ATAD1 LRRC37A3 ZYX ADAM9 SECISBP2L GFPT1 ENSG00000284431 MEGF8 TPCN1 DRP2 PLIN2 NCDN FKBP9 CTNND1 BRD2 NT5DC2 MAMLD1 GRIA1 PIGT ENSG00000125695 SLC9D1 PLXDC2 BPGM FUT8
PCNX1 ISLR PYGO2 KBTBD2 HSPA4 SERPINF1 CERS2 TRIM44 GPRASP3 MAPKAPK5 SDHA FBXL20 GRIN2A GORASP1 PIAS4 PIAS3 AGAP3 SRC PPIP5K2 CTC1 ATP6V1A THUMPD3 TASOR UBN2 AQP1
EMC7 ZNF628 ENSG00000258830 SLIT1 CLINT1 ZBTB16 NR3C1 CAMK4 VAC14 NSMAF KIF3B SCAPER BAZ1A ERC1 CNTNAP2 DUT LRRN1 SRRM2 BBS7 SCYL1 RBM27-POU4F3 CLCC1 MTA3 SUCLG1 RELN
MICOS10 SIAH3 PEAK1 R3HDM2 WDR7 CAMK1D HIPK2 SH3GL2 HIRA FASTKD5 ATP2A2 AGAP2 AHCYL1 ENSG00000249209 IL6ST CNNM2 CALM3 PRR12 TMEM9 BAZ1B TAB3 SLC4A10 HSPG2 CELSR2 HINFP
BCKDK POU3F1 ATP2B4 INTS9 PDCD6 IQSEC1 SPAST LRPPRC RING1 CNOT7 IP6K2 CLCN7 RBM27 NCOA7 KCNIP4 MAOB COPZ1 PGD GPI ENSG00000250424 GUCY1B1 GADD45A ZEB2 ARL6IP5 HECTD1
WSB1 CTNNB1 PTPRT RNF7 SLK CENPL ASB2 APAF1 SRGAP2 GAREM1 BTAF1 LAPTM4A MADD LYRM4 SGSM3 DDX24 TRAM1 LIN52 RPL31 CBX1 VAMP1 APMAP DDB1 KIF5C BAX
USP48 SLC30A7 LRRC49 PAFAH1B3 SPART ANKRD17 ZBTB18 HNRNPK ZNF385A RIF1 PDE4B KMT2A ST6GAL1 SEH1L MAPK8IP3 RAPGEF1 MAP1A CNTNAP1 TRMT5 SLMAP ALG6 ITGAV DNER C22orf39 SPTBN1
TLN1 ENSG00000289517 PSMD11 JAK1 NR1D2 PIAS1 MFSD1 OPALIN PRKDC WDR18 TMOD2 HACE1 DIP2C RFX3 ATP5PB LRP1B RNF157 TUBGCP4 SLC12A5 HTRA1 ABL1 COPG1 RNF146 CPSF6 PHYHIPL
ABLIM1 RBM6 ATP8A1 DENND11 PRRC2B MARVELD1 YIPF2 ARHGEF37 RAD21 CABLES1 RACK1 DCAF1 ATP5PO KLHL12 HUWE1 AFF4 TMX2-CTNND1 OGFOD1 CCPG1 ARPC1A ECPAS TEX2 POMGNT1 USP20 LYST
GRIA3 UBA1 EPHA4 BANF1 EI24 SYF2 UNC80 MAPT RAB32 CDH10 ANKDD1A ANKRD46 MTSS1 SYNGR2 XPO5 USP46 ILF3 GSS AEBP2 SYTL2 ESYT2 RBFA APEX1 SLC38A2 CNP
DDX1 MYCBP2 ECM1 SYT11 SLC22A17 RANGAP1 RAB5B AVL9 SYN1 CLCN6 LGALSL ELOVL1 CDH22 PEG10 IKBKG FHL1 CHMP3 USP9Y STAMBPL1 AC090360.1 EFR3B DNAJC16 LMO4 TRMT112 HSD17B8
PSAT1 CACNA2D2 FAM120A HECTD4 ANKFY1 GPAA1 VPS35L TRUB1 SRGN MTHFR KCNK1 ZNF536 CACNA1C NASP SOS1 CDH13 VPS13C TNIK ICMT HSP90B1 IRF2BPL TRPM3 SEL1L TSPAN17 JOSD1
DGKI CKAP5 LAPTM5 BIRC6 PKDCC HADHA NCKIPSD GPR137 ENSG00000284292 RNF14 YLPM1 PRDM2 PCM1 TFDP1 TCF25 TMEM44 FCHO1 SYNCRIP ATL2 ADGRF5 RNF19A APH1B ATP6V1D PIGU CAPRIN2
